# Chronic tonsillitis and adenoiditis

Organism: Homo sapiens
Source: Enrichr library PheWeb 2019
Set type: genes mapped to variants associated with a trait
Resource: http://pheweb.sph.umich.edu/

Genes (17):
CCND3 CSMD2 CTNND2 CYLC2 DSC3 FERMT2 FSTL5 GNA11 KDM3B KRABD4 MAGI1 OLFM3 PTPRD SLC35B4 TCF4 TYRP1 VAC14
